Gene list: sri
Species: Homo sapiens
Database: Harmonizome dataset GeneRIF Biological Term Annotations
Description: sorcin. This gene encodes a calcium-binding protein with multiple E-F hand domains that relocates from the cytoplasm to the sarcoplasmic reticulum in response to elevated calcium levels. In addition to regulating intracellular calcium homeostasis it also modulates excitation-contraction coupling in the heart. Alternative splicing results in multiple transcript variants encoding distinct proteins. Multiple pseudogenes exist for this gene. [provided by RefSeq, Mar 2012] (NCBI Entrez Gene Database, 6717)
Set type: biological term
Association: gene-biological term associations from literature-supported statements describing functions of genes
Measurement: association by literature curation

Genes (22):
- HTR1B (5-hydroxytryptamine receptor 1B)
- F2 (coagulation factor II, thrombin)
- ARHGEF6 (Rac/Cdc42 guanine nucleotide exchange factor 6)
- BRCA1 (BRCA1 DNA repair associated)
- CYP2A6 (cytochrome P450 family 2 subfamily A member 6)
- DYNC2H1 (dynein cytoplasmic 2 heavy chain 1)
- SLC45A2 (solute carrier family 45 member 2)
- SSTR1 (somatostatin receptor 1)
- ABCB1 (ATP binding cassette subfamily B member 1)
- GCA (grancalcin)
- F5 (coagulation factor V)
- ATXN1 (ataxin 1)
- SLC24A5 (solute carrier family 24 member 5)
- TP63 (tumor protein p63)
- HBA1 (hemoglobin subunit alpha 1)
- MTHFR (methylenetetrahydrofolate reductase)
- TP53RK (TP53 regulating kinase)
- DRD4 (dopamine receptor D4)
- HBA2 (hemoglobin subunit alpha 2)
- SRI (sorcin)
- SLC13A3 (solute carrier family 13 member 3)
- IGF1 (insulin like growth factor 1)
